Set: Fissured Tongue
Species: Homo sapiens
Database: Harmonizome dataset DisGeNET Gene-Disease Associations
Description: OMIM mapping confirmed by DO. [SN]. (Human Disease Ontology, DOID_11514)
Link: https://www.disgenet.org/browser/0/1/0/C0040412
Set type: disease
Association: gene-disease associations curated from genetic association studies
Measurement: genetic association by data aggregation from genome-wide association and other genetic association studies

Genes (36):
ABCC9, AKT1, B9D1, B9D2, CC2D2A, CEP290, CEP55, CSPP1, ECEL1, GJB2, GJB6, HLA-C, HLA-DRB1, KDM5C, KLLN, KRT16, KRT6A, MKS1, PIK3CA, PKP1, PTEN, RAB3GAP1, RAB3GAP2, RPGRIP1, RPGRIP1L,
SDHB, SDHC, SDHD, SEC23B, SLC39A4, TCTN2, TMEM107, TMEM216, TMEM231, TMEM67, WDPCP
